Gene set: GOMF_DNA_TRANSLOCASE_ACTIVITY
Species: Mus musculus
Database: MSigDB 2026.2.Mm, GO molecular function
Description: DNA translocase activity
Exact source: GO:0015616

Members (6):
Atrx, Ercc6l, Fbh1, Hltf, Rad54b, Rad54l
